Organism: Homo sapiens
Source: Enrichr library lncHUB lncRNA Co-Expression
Set type: genes whose expression correlates most with the named gene across public RNA-seq samples
Resource: https://amp.pharm.mssm.edu/lnchub/

Genes (100):
- ABHD18 (abhydrolase domain containing 18)
- AGO3 (argonaute RISC catalytic component 3)
- ANKAR (ankyrin and armadillo repeat containing)
- ANKHD1 (ankyrin repeat and KH domain containing 1)
- ANKRD36 (ankyrin repeat domain 36)
- ANKRD36B (ankyrin repeat domain 36B)
- ANKRD61 (ankyrin repeat domain 61)
- ARID1B (AT-rich interaction domain 1B)
- ARID2 (AT-rich interaction domain 2)
- ARL17A (ARF like GTPase 17A)
- ARL17B (ARF like GTPase 17B)
- ATXN3 (ataxin 3)
- BAZ2B (bromodomain adjacent to zinc finger domain 2B)
- BDP1 (BDP1 general transcription factor IIIB subunit)
- BOLL (boule RNA binding protein)
- BTBD18 (BTB domain containing 18)
- CARD8 (caspase recruitment domain family member 8)
- CATSPER2 (cation channel sperm associated 2)
- CCDC200 (coiled-coil domain containing 200)
- CD160 (CD160 molecule)
- DCLRE1C (DNA cross-link repair 1C)
- DCP1A (decapping mRNA 1A)
- DNAH1 (dynein axonemal heavy chain 1)
- DNHD1 (dynein heavy chain domain 1)
- DOCK5 (dedicator of cytokinesis 5)
- EBLN2 (endogenous Bornavirus like nucleoprotein 2)
- ETDC (embryonic testis differentiation homolog C)
- FAM186B (family with sequence similarity 186 member B)
- GAB3 (GRB2 associated binding protein 3)
- GCNT7 (glucosaminyl (N-acetyl) transferase family member 7)
- HELB (DNA helicase B)
- HELZ (helicase with zinc finger)
- HYCC2 (hyccin PI4KA lipid kinase complex subunit 2)
- INO80D (INO80 complex subunit D)
- KMT2A (lysine methyltransferase 2A)
- KMT2D (lysine methyltransferase 2D)
- LCOR (ligand dependent nuclear receptor corepressor)
- LRRC37A (leucine rich repeat containing 37A)
- LRTM3 (leucine rich repeat transmembrane protein 3)
- MAP3K2 (mitogen-activated protein kinase kinase kinase 2)
- MYSM1 (Myb like, SWIRM and MPN domains 1)
- N4BP2L2 (NEDD4 binding protein 2 like 2)
- NFAT5 (nuclear factor of activated T cells 5)
- NHLRC2 (NHL repeat containing 2)
- NKTR (natural killer cell triggering receptor)
- NPIPB5 (nuclear pore complex interacting protein family member B5)
- NPIPB8 (nuclear pore complex interacting protein family member B8)
- NPIPB9 (nuclear pore complex interacting protein family member B9)
- NUTM2G (NUT family member 2G)
- OCLM
- OGT (O-linked N-acetylglucosamine (GlcNAc) transferase)
- OR4D10 (olfactory receptor family 4 subfamily D member 10)
- PAN3 (poly(A) specific ribonuclease subunit PAN3)
- PHC3 (polyhomeotic homolog 3)
- PHIP (PHIP subunit of CUL4-Ring ligase complex)
- PIAS1 (protein inhibitor of activated STAT 1)
- PLEKHA3 (pleckstrin homology domain containing A3)
- POGLUT3 (protein O-glucosyltransferase 3)
- POU5F2 (POU domain class 5, transcription factor 2)
- RAPGEF6 (Rap guanine nucleotide exchange factor 6)
- RBM15 (RNA binding motif protein 15)
- RBM26 (RNA binding motif protein 26)
- RC3H1 (ring finger and CCCH-type domains 1)
- RGL4 (ral guanine nucleotide dissociation stimulator like 4)
- RNPC3 (RNA binding region (RNP1, RRM) containing 3)
- RPAP2 (RNA polymerase II associated protein 2)
- SCLT1 (sodium channel and clathrin linker 1)
- SHPRH (SNF2 histone linker PHD RING helicase)
- SMG1 (SMG1 nonsense mediated mRNA decay associated PI3K related kinase)
- SPDYE1 (speedy/RINGO cell cycle regulator family member E1)
- SPDYE16 (speedy/RINGO cell cycle regulator family member E16)
- SPDYE2 (speedy/RINGO cell cycle regulator family member E2)
- SPDYE21 (speedy/RINGO cell cycle regulator family member E21)
- SPDYE2B (speedy/RINGO cell cycle regulator family member E2B)
- SPDYE5 (speedy/RINGO cell cycle regulator family member E5)
- SPDYE6 (speedy/RINGO cell cycle regulator family member E6)
- SPDYE9 (speedy/RINGO cell cycle regulator family member E9)
- SREK1 (splicing regulatory glutamic acid and lysine rich protein 1)
- TAS2R13 (taste 2 receptor member 13)
- TAS2R20 (taste 2 receptor member 20)
- TAS2R30 (taste 2 receptor member 30)
- TAS2R50 (taste 2 receptor member 50)
- TMPPE (transmembrane protein with metallophosphoesterase domain)
- TNRC6B (trinucleotide repeat containing adaptor 6B)
- TSSK4 (testis specific serine kinase 4)
- TYW5 (tRNA-yW synthesizing protein 5)
- UBTFL1 (upstream binding transcription factor like 1)
- USF3 (upstream transcription factor family member 3)
- VPS13C (vacuolar protein sorting 13 homolog C)
- ZFC3H1 (zinc finger C3H1-type containing)
- ZMYM6 (zinc finger MYM-type containing 6)
- ZNF141 (zinc finger protein 141)
- ZNF169 (zinc finger protein 169)
- ZNF292 (zinc finger protein 292)
- ZNF417 (zinc finger protein 417)
- ZNF451 (zinc finger protein 451)
- ZNF460 (zinc finger protein 460)
- ZNF808 (zinc finger protein 808)
- ZNF81 (zinc finger protein 81)
- ZNF852 (zinc finger protein 852)

Set: LINC01149
